# chloride transmembrane transport

Organism: Mus musculus
Source: Gene Ontology annotations
Aspect: biological process
Evidence codes: IBA biological aspect of ancestor; IDA direct assay; IEA electronic annotation; IMP mutant phenotype; ISO sequence orthology; ISS sequence or structural similarity

The process in which chloride is transported across a membrane.

Genes annotated directly (24):
- Ano1 (anoctamin 1, calcium activated chloride channel): involved in, IDA (part of cellular response to heat; occurs in sensory neuron of dorsal root ganglion) PMID:22634729; IMP (occurs in type B pancreatic cell) PMID:24885604; IDA PMID:28561733; IBA; 2 more
- Ano6 (anoctamin 6): involved in, IMP (occurs in osteoblast) PMID:25589784; IDA PMID:30785399; IBA; IEA; 1 more
- Ano7 (anoctamin 7): involved in, ISO; IEA
- Best2 (bestrophin 2): involved in, IMP PMID:16912113; IBA
- Casr (calcium-sensing receptor): involved in, ISO; IEA
- Cftr (CF transmembrane conductance regulator): involved in, IDA PMID:20231442; IMP (occurs in type B pancreatic cell) PMID:24885604; IDA (occurs in ameloblast) PMID:26403673; ISS; 3 more
- Clcn1 (chloride channel, voltage-sensitive 1): involved in, ISS; IEA; ISO
- Gabra2 (gamma-aminobutyric acid type A receptor subunit alpha 2): involved in, IBA; IEA
- Gabrb1 (gamma-aminobutyric acid type A receptor subunit beta 1): involved in, IBA; IEA
- Gabrb2 (gamma-aminobutyric acid type A receptor subunit beta 2): involved in, ISS; IBA; ISO; IEA
- Gabrb3 (GABRB3, gamma-aminobutyric acid type A receptor subunit beta 3): involved in, IMP PMID:9108119; ISS; IBA; IEA; 1 more
- Gabrg2 (gamma-aminobutyric acid type A receptor, subunit gamma 2): involved in, IMP PMID:18281286; IBA; IEA; ISO
- Glra3 (glycine receptor, alpha 3 subunit): involved in, ISS; IBA; ISO; IEA
- Glra4 (glycine receptor, alpha 4 subunit): involved in, IDA PMID:10762330; IBA
- Glrb (glycine receptor, beta subunit): involved in, ISS; IBA; IEA; ISO
- Kcnk1 (potassium channel, subfamily K, member 1): involved in, IDA PMID:24496152
- Kcnk2 (potassium channel, subfamily K, member 2): involved in, IDA PMID:23021213; IDA PMID:24496152
- Slc12a2 (solute carrier family 12, member 2): involved in, IMP (occurs in astrocyte of the cerebral cortex; part of cellular response to potassium ion) PMID:11940530; IEA
- Slc1a1 (solute carrier family 1 (neuronal/epithelial high affinity glutamate transporter, system Xag), member 1): involved in, ISS; IEA; ISO
- Slc1a3 (solute carrier family 1 (glial high affinity glutamate transporter), member 3): involved in, ISS; IEA; ISO
- Slc1a7 (solute carrier family 1 (glutamate transporter), member 7): involved in, IDA PMID:32233906
- Slc26a5 (solute carrier family 26, member 5): involved in, IBA; ISO; IEA
- Slc26a6 (solute carrier family 26, member 6): involved in, IBA; IEA
- Slc26a9 (solute carrier family 26, member 9): involved in, IBA; ISO

Genes annotated directly: involved in, IEA (57):
- Slc12a9 (solute carrier family 12 (potassium/chloride transporters), member 9)
- Clca2 (chloride channel accessory 2)
- Slc4a2 (solute carrier family 4 (anion exchanger), member 2)
- Apol7e (apolipoprotein L 7e)
- Aqp6 (aquaporin 6)
- Apol9a (apolipoprotein L 9a)
- Clic1 (chloride intracellular channel 1)
- Ttyh3 (tweety family member 3)
- Slc12a8 (solute carrier family 12 (potassium/chloride transporters), member 8)
- Tmc4 (transmembrane channel-like gene family 4)
- Chrm5 (cholinergic receptor, muscarinic 5)
- Apol10b (apolipoprotein L 10B)
- Slc17a7 (solute carrier family 17 (sodium-dependent inorganic phosphate cotransporter), member 7)
- Clca3a2 (chloride channel accessory 3A2)
- Slc6a2 (solute carrier family 6 (neurotransmitter transporter, noradrenalin), member 2)
- Slc12a5 (solute carrier family 12, member 5)
- Apol7b (apolipoprotein L 7b)
- Clic4 (chloride intracellular channel 4)
- Slc4a3 (solute carrier family 4 (anion exchanger), member 3)
- Oca2 (oculocutaneous albinism II)
- Clca4b (chloride channel accessory 4B)
- Apol8 (apolipoprotein L 8)
- Apol11b (apolipoprotein L 11b)
- Mfsd8 (major facilitator superfamily domain containing 8)
- Slc4a9 (solute carrier family 4, sodium bicarbonate cotransporter, member 9)
- Chgb (chromogranin B)
- Clcnka (chloride channel, voltage-sensitive Ka)
- Clcn2 (chloride channel, voltage-sensitive 2)
- Pacc1 (proton activated chloride channel 1)
- Clcnkb (chloride channel, voltage-sensitive Kb)
- Ttyh2 (tweety family member 2)
- Slc12a6 (solute carrier family 12, member 6)
- Gabrr3 (gamma-aminobutyric acid type A receptor subunit rho 3)
- Ucp2 (uncoupling protein 2 (mitochondrial, proton carrier))
- Clca3a1 (chloride channel accessory 3A1)
- Bsnd (barttin CLCNK type accessory beta subunit)
- Slc17a8 (solute carrier family 17 (sodium-dependent inorganic phosphate cotransporter), member 8)
- Slc12a1 (solute carrier family 12, member 1)
- Clcn6 (chloride channel, voltage-sensitive 6)
- Clic5 (chloride intracellular channel 5)
- Clcc1 (chloride channel CLIC-like 1)
- Slc25a27 (solute carrier family 25, member 27)
- Apol7c (apolipoprotein L 7c)
- Slc1a4 (solute carrier family 1 (glutamate/neutral amino acid transporter), member 4)
- Clca1 (chloride channel accessory 1)
- Slc12a3 (solute carrier family 12, member 3)
- Slc12a7 (solute carrier family 12, member 7)
- Nmur2 (neuromedin U receptor 2)
- Ttyh1 (tweety family member 1)
- Clca3b (chloride channel accessory 3B)
- Apol7a (apolipoprotein L 7a)
- Slc25a14 (solute carrier family 25 (mitochondrial carrier, brain), member 14)
- Clic3 (chloride intracellular channel 3)
- Slc17a6 (solute carrier family 17 (sodium-dependent inorganic phosphate cotransporter), member 6)
- Clca4a (chloride channel accessory 4A)
- Slc12a4 (solute carrier family 12, member 4)
- Clic6 (chloride intracellular channel 6)

Genes annotated directly: involved in, IBA (25):
- Gabre (gamma-aminobutyric acid (GABA) A receptor, subunit epsilon)
- Gabra5 (gamma-aminobutyric acid type A receptor subunit alpha 5)
- Best3 (bestrophin 3)
- Gabra3 (gamma-aminobutyric acid type A receptor subunit alpha 3)
- Slc26a1 (solute carrier family 26 (sulfate transporter), member 1)
- Clcn7 (chloride channel, voltage-sensitive 7)
- Gabrg1 (gamma-aminobutyric acid type A receptor subunit gamma 1)
- Slc26a8 (solute carrier family 26, member 8)
- Slc26a2 (solute carrier family 26 (sulfate transporter), member 2)
- Clcn5 (chloride channel, voltage-sensitive 5)
- Best1 (bestrophin 1)
- Ano2 (anoctamin 2)
- Slc26a3 (solute carrier family 26, member 3)
- Gabrg3 (gamma-aminobutyric acid type A receptor, subunit gamma 3)
- Slc26a11 (solute carrier family 26, member 11)
- Gabrp (gamma-aminobutyric acid type A receptor subunit pi)
- Clcn4 (chloride channel, voltage-sensitive 4)
- Gabrr2 (gamma-aminobutyric acid type A receptor subunit rho 2)
- Gabrr1 (gamma-aminobutyric acid type A receptor subunit rho 1)
- Gabra6 (gamma-aminobutyric acid type A receptor subunit alpha 6)
- Clcn3 (chloride channel, voltage-sensitive 3)
- Slc26a7 (solute carrier family 26, member 7)
- Slc26a4 (solute carrier family 26, member 4)
- Gabrq (gamma-aminobutyric acid type A receptor subunit theta)
- Slc26a10 (solute carrier family 26, member 10)

Genes annotated directly: involved in, IEA; ISO (8):
Slc6a1 Ano5 Ano4 Ano9 Slc4a8 Ano8 Slc4a1 Lrrc8a

Genes annotated directly: involved in, ISO (4):
Apol10a, Apol11a, Apol9b, Pcyox1

Genes annotated directly: involved in, IBA; IEA; ISO (6):
- Ano10 (anoctamin 10)
- Gabra1 (gamma-aminobutyric acid type A receptor subunit alpha 1)
- Gabra4 (gamma-aminobutyric acid type A receptor subunit alpha 4)
- Gabrd (gamma-aminobutyric acid (GABA) A receptor, subunit delta)
- Glra1 (glycine receptor, alpha 1 subunit)
- Glra2 (glycine receptor, alpha 2 subunit)

Complexes and other annotated entities (4):
- GABA-A receptor, alpha6-beta3-gamma2: involved in, IEA
- GABA-A receptor, alpha4-beta2-delta: involved in, IEA
- GABA-A receptor, alpha6-beta2-delta: involved in, IEA
- GABA-A receptor, alpha6-beta3-delta: involved in, IEA

Identifier: GO:1902476
Parent terms: is a chloride transport; is a monoatomic anion transmembrane transport
